Phenotype: 4-hydroxyphenylacetic aciduria
Species: Homo sapiens
Database: Human Phenotype Ontology gene annotations
Description: Increased concentration of 4-hydroxyphenylacetic acid in the urine.
Identifier: HP:0003607
Synonyms: Elevated urine 4-hydroxyphenylacetic acid level
Parent terms: is a Elevated urinary carboxylic acid

Genes with this phenotype in their diseases (2):
- HPD (4-hydroxyphenylpyruvate dioxygenase): Tyrosinemia type 3 (ORPHA:69723, frequent); tyrosinemia type III (OMIM:276710, 4/4); hawkinsinuria (OMIM:140350, 2/2); 1 more
- TFAM (transcription factor A, mitochondrial): mitochondrial DNA depletion syndrome 15 (hepatocerebral type) (OMIM:617156, 1/2)
